Curated Gene Ontology annotations of one organism
Evidence codes: IDA direct assay

defense response to bacterium (biological process, GO:0042742)
- P0DRJ4 (LC-AMP precursor 3): involved in, IDA PMID:39620694

killing of cells of another organism (biological process, GO:0031640)
- P0DRJ4: involved in, IDA PMID:39620694

extracellular region (cellular component, GO:0005576)
- P0DRJ4: located in, IDA PMID:39620694

Organism: Lycosa coelestis
